Global developmental delay (part 2 of 7)
Homo sapiens, Human Phenotype Ontology gene annotations

A delay in the achievement of motor or mental milestones in the domains of development of a child, including motor skills, speech and language, cognitive skills, and social and emotional skills. This term should only be used to describe children younger than five years of age.

Identifier: HP:0001263
Synonyms: Delayed cognitive development; Delayed development; Delayed developmental milestones; Delayed intellectual development; Delayed milestones; Delayed psychomotor development
Parent terms: is a Neurodevelopmental delay
Child terms with annotated genes: Mild global developmental delay (113); Moderate global developmental delay (42); Severe global developmental delay (271); Profound global developmental delay (83)

Genes with this phenotype in their diseases, continued:
- CHD2: Epilepsy with myoclonic-atonic seizures (ORPHA:1942, very rare); developmental and epileptic encephalopathy 94 (OMIM:615369, 6/6)
- CHD3: Snijders Blok-Campeau syndrome (OMIM:618205, 35/35)
- CHD4: Sifrim-Hitz-Weiss syndrome (OMIM:617159, 5/5)
- CHD7 (chromodomain helicase DNA binding protein 7): CHARGE syndrome (ORPHA:138, very frequent); CHARGE syndrome (OMIM:214800, 2/2)
- CHD8: intellectual developmental disorder with autism and macrocephaly (OMIM:615032, 1/1)
- CHMP1A: pontocerebellar hypoplasia type 8 (OMIM:614961, 6/6)
- CHN1: Duane retraction syndrome (ORPHA:233, occasional)
- CHRNA7 (cholinergic receptor nicotinic alpha 7 subunit): 15q13.3 microdeletion syndrome (ORPHA:199318, frequent)
- CHST14: Ehlers-Danlos syndrome, musculocontractural type 1 (OMIM:601776)
- CHSY1: Temtamy preaxial brachydactyly syndrome (ORPHA:363417, frequent); temtamy preaxial brachydactyly syndrome (OMIM:605282, 6/9)
- CIC: intellectual developmental disorder, autosomal dominant 45 (OMIM:617600, 2/6)
- CIT: Autosomal recessive primary microcephaly (ORPHA:2512, very frequent); microcephaly 17, primary, autosomal recessive (OMIM:617090, 7/7)
- CKAP2L: Filippi syndrome (ORPHA:3255, very frequent)
- CLCN3: neurodevelopmental disorder with hypotonia and brain abnormalities (OMIM:619512, 8/8); neurodevelopmental disorder with seizures and brain abnormalities (OMIM:619517, 2/2)
- CLCN4: intellectual disability, X-linked 49 (OMIM:300114, 1/1); CLCN4-related X-linked intellectual disability syndrome (ORPHA:485350, very frequent)
- CLCN6: neuronal ceroid lipofuscinosis 15 (OMIM:619173, 3/3)
- CLIC2: X-linked intellectual disability-cardiomegaly-congestive heart failure syndrome (ORPHA:324410, frequent)
- CLN8 (CLN8 transmembrane ER and ERGIC protein): Northern epilepsy (ORPHA:1947, occasional)
- CLP1: pontocerebellar hypoplasia type 10 (OMIM:615803, 2/2); Pontocerebellar hypoplasia type 10 (ORPHA:411493, frequent)
- CLPB: 3-methylglutaconic aciduria type 7a (OMIM:619835, 6/6); neutropenia, severe congenital, 9, autosomal dominant (OMIM:619813, 1/10); 3-methylglutaconic aciduria, type VIIB (OMIM:616271, 15/15)
- CLTC: intellectual developmental disorder, autosomal dominant 56 (OMIM:617854, 9/12); Non-specific early-onset epileptic encephalopathy (ORPHA:442835, frequent)
- CLTRN: Hartnup disease (ORPHA:2116, occasional)
- CNKSR2: Non-specific early-onset epileptic encephalopathy (ORPHA:442835, frequent); intellectual developmental disorder, X-linked, syndromic, Houge type (OMIM:301008, 12/12)
- CNNM2 (cyclin and CBS domain divalent metal cation transport mediator 2): hypomagnesemia, seizures, and impaired intellectual development 1 (OMIM:616418, 6/6)
- CNOT3 (CCR4-NOT transcription complex subunit 3): intellectual developmental disorder with speech delay, autism, and dysmorphic facies (OMIM:618672)
- CNTN1 (contactin 1): Compton-North congenital myopathy (OMIM:612540, 2/16)
- CNTNAP2 (contactin associated protein 2): CNTNAP2-related developmental and epileptic encephalopathy (ORPHA:163681, frequent); cortical dysplasia-focal epilepsy syndrome (OMIM:610042, 57/64)
- COA3: mitochondrial complex IV deficiency, nuclear type 14 (OMIM:619058, 1/1)
- COA7: spinocerebellar ataxia, autosomal recessive, with axonal neuropathy 3 (OMIM:618387, 1/1)
- COA8: Non-progressive predominantly posterior cavitating leukoencephalopathy with peripheral neuropathy (ORPHA:436271, frequent)
- COASY: neurodegeneration with brain iron accumulation 6 (OMIM:615643)
- COG1: COG1-congenital disorder of glycosylation (OMIM:611209, 3/3)
- COG2: congenital disorder of glycosylation, type IIq (OMIM:617395, 1/1)
- COG3: congenital disorder of glycosylation, type IIbb (OMIM:620546, 4/4)
- COG4: COG4-CDG (ORPHA:263501, frequent); COG4-congenital disorder of glycosylation (OMIM:613489, 1/1); microcephalic osteodysplastic dysplasia, Saul-Wilson type (OMIM:618150)
- COG6: COG6-congenital disorder of glycosylation (OMIM:614576, 7/7)
- COG8 (component of oligomeric golgi complex 8): COG8-congenital disorder of glycosylation (OMIM:611182, 3/3)
- COL13A1: Synaptic congenital myasthenic syndrome (ORPHA:98915, frequent)
- COL18A1: Knobloch syndrome 1 (OMIM:267750, 1/12)
- COL1A2: Cardiac-valvular Ehlers-Danlos syndrome (ORPHA:230851, occasional)
- COL27A1: Steel syndrome (OMIM:615155, very rare)
- COL4A1: Walker-Warburg syndrome (ORPHA:899, very frequent)
- COL4A2: autosomal recessive brain small vessel disease 2B (OMIM:621414, 1/1); brain small vessel disease 2A, autosomal dominant (OMIM:614483, 2/2)
- COLEC10: 3MC syndrome 3 (OMIM:248340, 1/7)
- COLEC11: 3MC syndrome 2 (OMIM:265050)
- COLGALT1: brain small vessel disease 3 (OMIM:618360, 1/2)
- COLQ: Synaptic congenital myasthenic syndrome (ORPHA:98915, frequent)
- COMT: 22q11.2 deletion syndrome (ORPHA:567, frequent)
- COPB2: osteoporosis, childhood- or juvenile-onset, with developmental delay (OMIM:619884, 6/6); Autosomal recessive primary microcephaly (ORPHA:2512, very frequent)
- COQ2: coenzyme Q10 deficiency, primary, 1 (OMIM:607426, 1/1)
- COQ4: neonatal encephalomyopathy-cardiomyopathy-respiratory distress syndrome (OMIM:616276, 13/13)
- COQ5: coenzyme q10 deficiency, primary, 9 (OMIM:619028, 3/3)
- COQ7: primary coenzyme Q10 deficiency 8 (OMIM:616733)
- COQ8A: autosomal recessive ataxia due to ubiquinone deficiency (OMIM:612016, occasional)
- COQ9: encephalopathy-hypertrophic cardiomyopathy-renal tubular disease syndrome (OMIM:614654, 1/1)
- CORO1A: severe combined immunodeficiency due to CORO1A deficiency (OMIM:615401)
- COX10 (cytochrome c oxidase assembly factor heme A:farnesyltransferase COX10): mitochondrial complex IV deficiency, nuclear type 1 (OMIM:220110)
- COX15: mitochondrial complex IV deficiency, nuclear type 1 (OMIM:220110)
- COX18 (cytochrome c oxidase assembly factor COX18): mitochondrial complex IV deficiency nuclear type 25 (OMIM:621487, 1/1)
- COX4I2: Exocrine Pancreatic Insufficiency, Dyserythropoietic Anemia, and Calvarial Hyperostosis (OMIM:612714)
- COX6B1: mitochondrial complex IV deficiency, nuclear type 1 (OMIM:220110)
- COX7B: linear skin defects with multiple congenital anomalies 2 (OMIM:300887, 15/20); Microphthalmia with linear skin defects syndrome (ORPHA:2556, occasional); linear skin defects with multiple congenital anomalies 1 (OMIM:309801, 2/9)
- COX8A: mitochondrial complex IV deficiency, nuclear type 15 (OMIM:619059, 1/1)
- CPAP (centrosome assembly and centriole elongation protein): microcephaly 6, primary, autosomal recessive (OMIM:608393, 2/2); Autosomal recessive primary microcephaly (ORPHA:2512, very frequent)
- CPLANE1: Orofaciodigital syndrome type 6 (ORPHA:2754, frequent); Joubert syndrome 17 (OMIM:614615, 10/10); orofaciodigital syndrome type 6 (OMIM:277170); 1 more
- CPLX1: Wolf-Hirschhorn syndrome (OMIM:194190, very frequent); Myoclonic epilepsy of infancy (ORPHA:86909, occasional); Wolf-Hirschhorn syndrome (ORPHA:280, very frequent); 1 more
- CPS1: carbamoyl phosphate synthetase I deficiency disease (OMIM:237300)
- CPSF3: neurodevelopmental disorder with microcephaly, hypotonia, nystagmus, and seizures (OMIM:619876)
- CRB1: Leber congenital amaurosis (ORPHA:65, occasional)
- CRBN: intellectual developmental disorder, autosomal recessive 2 (OMIM:607417)
- CREBBP: Rubinstein-Taybi syndrome due to CREBBP mutations (OMIM:180849, 10/10)
- CRELD1: Jeffries-Lakhani neurodevelopmental syndrome (OMIM:620771, 18/18)
- CRKL: Distal 22q11.2 microdeletion syndrome (ORPHA:261330, very frequent)
- CRLS1: combined oxidative phosphorylation deficiency 57 (OMIM:620167, 1/1)
- CRPPA: Walker-Warburg syndrome (ORPHA:899, very frequent)
- CRTAP: Cole-Carpenter syndrome (ORPHA:2050, occasional)
- CRX: Leber congenital amaurosis (ORPHA:65, occasional)
- CSF1R: brain abnormalities, neurodegeneration, and dysosteosclerosis (OMIM:618476, 1/4)
- CSNK2A1: Okur-Chung neurodevelopmental syndrome (OMIM:617062, 5/5)
- CSPP1: Joubert syndrome 21 (OMIM:615636, 19/19); Joubert syndrome with Jeune asphyxiating thoracic dystrophy (ORPHA:397715, occasional); Isolated Joubert syndrome (ORPHA:475, very frequent)
- CTBP1: Wolf-Hirschhorn syndrome (OMIM:194190, very frequent); Wolf-Hirschhorn syndrome (ORPHA:280, very frequent); hypotonia, ataxia, developmental delay, and tooth enamel defect syndrome (OMIM:617915, 4/4)
- CTC1: Dyskeratosis congenita (ORPHA:1775, frequent)
- CTCF: CTCF-related neurodevelopmental disorder (OMIM:615502, 50/50)
- CTDP1: congenital cataracts-facial dysmorphism-neuropathy syndrome (OMIM:604168); Congenital cataracts-facial dysmorphism-neuropathy syndrome (ORPHA:48431, very frequent)
- CTNNB1: Craniopharyngioma (ORPHA:54595, very rare); Osteopathia striata-cranial sclerosis syndrome (ORPHA:2780, occasional); severe intellectual disability-progressive spastic diplegia syndrome (OMIM:615075, 4/4)
- CTNS: nephropathic cystinosis (OMIM:219800, 1/1)
- CUX1: global developmental delay with or without impaired intellectual development (OMIM:618330, 9/9)
- CUX2 (cut like homeobox 2): developmental and epileptic encephalopathy, 67 (OMIM:618141, 9/9)
- CWC27: Brachydactyly-short stature-retinitis pigmentosa syndrome (ORPHA:166035, frequent); metaphyseal chondrodysplasia-retinitis pigmentosa syndrome (OMIM:250410, 4/10)
- CWF19L1: autosomal recessive spinocerebellar ataxia 17 (OMIM:616127, 2/2); Autosomal recessive cerebellar ataxia due to CWF19L1 deficiency (ORPHA:453521, frequent)
- CYB5A: Autosomal recessive methemoglobinemia (ORPHA:621, occasional)
- CYB5R3: Autosomal recessive methemoglobinemia (ORPHA:621, occasional); methemoglobinemia due to deficiency of methemoglobin reductase (OMIM:250800, 1/1)
- CYFIP2: Non-specific early-onset epileptic encephalopathy (ORPHA:442835, frequent)
- CYP2U1: Autosomal recessive spastic paraplegia type 56 (ORPHA:320411, frequent)
- D2HGDH: D-2-hydroxyglutaric aciduria (ORPHA:79315, very frequent); D-2-hydroxyglutaric aciduria 1 (OMIM:600721, 2/2)
- DAG1: muscular dystrophy-dystroglycanopathy (congenital with brain and eye anomalies), type A9 (OMIM:616538, 2/2); autosomal recessive limb-girdle muscular dystrophy type 2P (OMIM:613818, 1/1); Walker-Warburg syndrome (ORPHA:899, very frequent)
- DALRD3: Non-specific early-onset epileptic encephalopathy (ORPHA:442835, frequent)
- DAND5: visceral heterotaxy 13 (OMIM:621079, 1/1)
- DAP3: Perrault syndrome 7 (OMIM:621101, 1/1)
- DARS2: Charcot-Marie-tooth disease axonal type 2LL (OMIM:621485, 1/5)
- DBR1: Trichothiodystrophy (ORPHA:33364, occasional)
- DCC: gaze palsy, familial horizontal, with progressive scoliosis, 2 (OMIM:617542, 4/4)
- DCHS1: van Maldergem syndrome 1 (OMIM:601390, 3/3); Cerebrofacioarticular syndrome (ORPHA:314679, very frequent)
- DCPS: Al-Raqad syndrome (OMIM:616459, 3/3)
- DDC: Aromatic L-amino acid decarboxylase deficiency (ORPHA:35708, very frequent); aromatic L-amino acid decarboxylase deficiency (OMIM:608643)
- DDHD2: Autosomal recessive spastic paraplegia type 54 (ORPHA:320380, very frequent); hereditary spastic paraplegia 54 (OMIM:615033, 12/12)
- DDOST: DDOST-congenital disorder of glycosylation (OMIM:614507, 1/1)
- DDR2: spondyloepimetaphyseal dysplasia-short limb-abnormal calcification syndrome (OMIM:271665, 4/22)
- DDX11: Warsaw breakage syndrome (OMIM:613398, 1/1)
- DDX3X: X-linked intellectual disability-hypotonia-movement disorder syndrome (ORPHA:457260, occasional)
- DDX59: orofaciodigital syndrome V (OMIM:174300, 5/5)
- DDX6: intellectual developmental disorder with impaired language and dysmorphic facies (OMIM:618653, 4/4)
- DEAF1: intellectual disability, autosomal dominant 24 (OMIM:615828, 4/4); intellectual disability-epilepsy-extrapyramidal syndrome (OMIM:617171, 3/3)
- DEGS1: leukodystrophy, hypomyelinating, 18 (OMIM:618404, 19/19)
- DENND5A: developmental and epileptic encephalopathy, 49 (OMIM:617281, 2/3)
- DEPDC5: Non-specific early-onset epileptic encephalopathy (ORPHA:442835, frequent)
- DHCR24: desmosterolosis (OMIM:602398, 9/9)
- DHCR7: Smith-Lemli-Opitz syndrome (ORPHA:818, very frequent); Smith-Lemli-Opitz syndrome (OMIM:270400, 3/4)
- DHDDS: (OMIM:621567, 1/1); developmental delay and seizures with or without movement abnormalities (OMIM:617836, 7/8); Non-specific early-onset epileptic encephalopathy (ORPHA:442835, frequent)
- DHFR (dihydrofolate reductase): constitutional megaloblastic anemia with severe neurologic disease (OMIM:613839)
- DHPS: neurodevelopmental disorder with seizures and speech and walking impairment (OMIM:618480, 5/5)
- DHTKD1 (dehydrogenase E1 and transketolase domain containing 1): 2-aminoadipic 2-oxoadipic aciduria (OMIM:204750, 2/2); 2-aminoadipic 2-oxoadipic aciduria (ORPHA:79154, occasional)
- DHX16: neuromuscular disease and ocular or auditory anomalies with or without seizures (OMIM:618733, 2/2)
- DHX30: neurodevelopmental disorder with severe motor impairment and absent language (OMIM:617804)
- DHX37: neurodevelopmental disorder with brain anomalies and with or without vertebral or cardiac anomalies (OMIM:618731, 5/5)
- DHX9: intellectual developmental disorder, autosomal dominant 75 (OMIM:620988, 15/15)
- DIAPH1: Progressive microcephaly-seizures-cortical blindness-developmental delay syndrome (ORPHA:477814, very frequent); progressive microcephaly-seizures-cortical blindness-developmental delay syndrome (OMIM:616632, 5/5)
- DICER1: global developmental delay - lung cysts - overgrowth - Wilms tumor syndrome (OMIM:618272, 1/2)
- DIP2B: intellectual developmental disorder, FRA12A type (OMIM:136630, 1/8)
- DIS3L2: Perlman syndrome (ORPHA:2849, very frequent); Perlman syndrome (OMIM:267000, 5/5)
- DKC1: Hoyeraal-Hreidarsson syndrome (ORPHA:3322, very frequent); Dyskeratosis congenita (ORPHA:1775, frequent)
- DLAT: pyruvate dehydrogenase E2 deficiency (OMIM:245348, 12/12); Pyruvate dehydrogenase E2 deficiency (ORPHA:79244, frequent)
- DLD: pyruvate dehydrogenase E3 deficiency (OMIM:246900, very frequent)
- DLG3: intellectual developmental disorder, X-linked 90 (OMIM:300850)
- DLG5: Yuksel-Vogel-Bauer syndrome (OMIM:620703, 1/1)
- DLK1: Kagami-Ogata syndrome due to paternal uniparental disomy of chromosome 14 (ORPHA:96334, very frequent); Kagami-Ogata syndrome due to maternal 14q32.2 hypermethylation (ORPHA:254534, very frequent); Kagami-Ogata syndrome due to maternal 14q32.2 microdeletion (ORPHA:254528, very frequent)
- DLL1: neurodevelopmental disorder with nonspecific brain abnormalities and with or without seizures (OMIM:618709, 12/14)
- DMD: Duchenne muscular dystrophy (ORPHA:98896, very frequent)
- DMXL2: developmental and epileptic encephalopathy, 81 (OMIM:618663, 6/6); Early infantile developmental and epileptic encephalopathy (ORPHA:1934, very frequent)
- DNA2 (DNA replication helicase/nuclease 2): Rothmund-Thomson syndrome type 4 (OMIM:620819, 2/7); Seckel syndrome 8 (OMIM:615807, 2/2)
- DNAJC12: hyperphenylalaninemia due to DNAJC12 deficiency (OMIM:617384, 4/6)
- DNAJC21: bone marrow failure syndrome 3 (OMIM:617052, 3/8); Shwachman-Diamond syndrome 1 (OMIM:260400)
- DNM1: Non-specific early-onset epileptic encephalopathy (ORPHA:442835, frequent); developmental and epileptic encephalopathy, 31A (OMIM:616346, 5/5)
- DNM1L: encephalopathy, lethal, due to defective mitochondrial peroxisomal fission 1 (OMIM:614388, 5/5); DNM1L-related encephalopathy due to mitochondrial and peroxisomal fission defect (ORPHA:330050, frequent); Autosomal dominant optic atrophy, classic form (ORPHA:98673, very rare)
- DNMT3A: Heyn-Sproul-Jackson syndrome (OMIM:618724); Tatton-Brown-Rahman overgrowth syndrome (OMIM:615879, 1/1)
- DNMT3B: ICF syndrome (ORPHA:2268, frequent)
- DOCK3: neurodevelopmental disorder with impaired intellectual development, hypotonia, and ataxia (OMIM:618292, 2/2)
- DOCK6: Adams-Oliver syndrome 2 (OMIM:614219)
- DOCK7: developmental and epileptic encephalopathy, 23 (OMIM:615859, 3/3)
- DOHH: neurodevelopmental disorder with microcephaly, cerebral atrophy, and visual impairment (OMIM:620066, 5/5)
- DONSON: Meier-Gorlin syndrome 10 (OMIM:621528, 3/4); microcephaly, short stature, and limb abnormalities (OMIM:617604, 15/29)
- DOT1L: Nil-Deshwar neurodevelopmental syndrome (OMIM:621265, 3/3)
- DPAGT1: DPAGT1-congenital disorder of glycosylation (OMIM:608093, 1/1)
- DPF2: Coffin-Siris syndrome 7 (OMIM:618027, 8/8)
- DPH1: developmental delay with short stature, dysmorphic facial features, and sparse hair 1 (OMIM:616901, 8/8); Craniofacial dysplasia-short stature-ectodermal anomalies-intellectual disability syndrome (ORPHA:459061, very frequent)
- DPH2 (diphthamide biosynthesis 2): developmental delay with short stature, dysmorphic facial features, and sparse hair 2 (OMIM:620062, 3/3); Craniofacial dysplasia-short stature-ectodermal anomalies-intellectual disability syndrome (ORPHA:459061, very frequent)
- DPH5: neurodevelopmental disorder with short stature, prominent forehead, and feeding difficulties (OMIM:620070, 4/4)
- DPM2: Congenital muscular dystrophy with intellectual disability and severe epilepsy (ORPHA:329178, frequent); congenital muscular dystrophy with intellectual disability and severe epilepsy (OMIM:615042)
- DPYD: 1p21.3 microdeletion syndrome (ORPHA:293948, very frequent); Dihydropyrimidine dehydrogenase deficiency (ORPHA:1675, frequent)
- DPYSL5: 3C syndrome (ORPHA:7, very frequent)
- DSG1: severe dermatitis-multiple allergies-metabolic wasting syndrome (OMIM:615508, 3/3)
- DST (dystonin): lethal congenital contracture syndrome 12 (OMIM:621511, 2/2)
- DTYMK (deoxythymidylate kinase): neurodegeneration, childhood-onset, with progressive microcephaly (OMIM:619847, 4/4)
- DVL1: autosomal dominant Robinow syndrome 1 (OMIM:180700); autosomal dominant Robinow syndrome 2 (OMIM:616331, 1/1); Autosomal dominant Robinow syndrome (ORPHA:3107, occasional)
- DVL3 (dishevelled segment polarity protein 3): Autosomal dominant Robinow syndrome (ORPHA:3107, occasional)
- DYNC1H1: Charcot-Marie-Tooth disease axonal type 2O (OMIM:614228, 1/12); autosomal dominant childhood-onset proximal spinal muscular atrophy without contractures (OMIM:158600, occasional); cortical dysplasia, complex, with other brain malformations 13 (OMIM:614563, 1/1)
- DYNC1I2: neurodevelopmental disorder with microcephaly and structural brain anomalies (OMIM:618492, 5/5)
- DYRK1A: Intellectual disability syndrome due to a DYRK1A point mutation (ORPHA:464311, very frequent); DYRK1A-related intellectual disability syndrome due to 21q22.13q22.2 microdeletion (ORPHA:268261, very frequent); DYRK1A-related intellectual disability syndrome (OMIM:614104, 1/1)
- EARS2: leukoencephalopathy-thalamus and brainstem anomalies-high lactate syndrome (OMIM:614924, 10/11)
- EBF3: hypotonia, ataxia, and delayed development syndrome (OMIM:617330, 12/13); Distal deletion 10q syndrome (ORPHA:96148, very frequent)
- EBP: MEND syndrome (OMIM:300960, 1/1); MEND syndrome (ORPHA:401973, frequent)
- ECHS1: mitochondrial short-chain Enoyl-Coa hydratase 1 deficiency (OMIM:616277)
- EDEM3: congenital disorder of glycosylation, type 2v (OMIM:619493, 12/12)
- EDN1: Auriculocondylar syndrome (ORPHA:137888, occasional)
- EDNRB: Waardenburg syndrome type 4A (OMIM:277580)
- EED: Cohen-Gibson syndrome (OMIM:617561, 1/1)
- EEF1A2: Non-specific early-onset epileptic encephalopathy (ORPHA:442835, frequent); developmental and epileptic encephalopathy, 33 (OMIM:616409, 2/2); autosomal dominant intellectual developmental disorder 38 (OMIM:616393, 2/2)
- EEFSEC: neurodevelopmental disorder with progressive spasticity and brain abnormalities (OMIM:621102, 6/6)
- EFL1 (elongation factor like GTPase 1): Shwachman-Diamond syndrome 2 (OMIM:617941, 6/6)
- EFNB1: craniofrontonasal syndrome (OMIM:304110)
- EFTUD2: mandibulofacial dysostosis-microcephaly syndrome (OMIM:610536)
- EGF (epidermal growth factor): renal hypomagnesemia 4 (OMIM:611718, 2/2)
- EHMT1: Kleefstra syndrome 1 (OMIM:610253, 114/124); Kleefstra syndrome due to a point mutation (ORPHA:261652, very frequent); Kleefstra syndrome due to 9q34 microdeletion (ORPHA:96147, very frequent)
- EIF2AK2 (eukaryotic translation initiation factor 2 alpha kinase 2): dystonia 33 (OMIM:619687, 2/12)
- EIF2AK3: Wolcott-Rallison syndrome (OMIM:226980); Wolcott-Rallison syndrome (ORPHA:1667, occasional)
- EIF2S3: MEHMO syndrome (OMIM:300148, 10/10)
- EIF3F: intellectual developmental disorder, autosomal recessive 67 (OMIM:618295, 21/21)
- EIF4A2: neurodevelopmental disorder with hypotonia and speech delay, with or without seizures (OMIM:620455, 6/6)
- EIF4A3: Richieri Costa-Pereira syndrome (OMIM:268305, 11/25)
- ELAC2: combined oxidative phosphorylation defect type 17 (OMIM:615440, 3/5)
- ELN: Autosomal dominant cutis laxa (ORPHA:90348, occasional)
- ELOVL4 (ELOVL fatty acid elongase 4): ichthyosis, spastic quadriplegia, and impaired intellectual development (OMIM:614457)
- ELP2: intellectual developmental disorder, autosomal recessive 58 (OMIM:617270, 2/2)
- EMC1: cerebellar atrophy, visual impairment, and psychomotor retardation; (OMIM:616875, 17/17); Global developmental delay-visual anomalies-progressive cerebellar atrophy-truncal hypotonia syndrome (ORPHA:480898, very frequent)
- EMC10 (ER membrane protein complex subunit 10): neurodevelopmental disorder with dysmorphic facies and variable seizures (OMIM:619264, 2/2)
- EML1: band heterotopia of brain (OMIM:600348, 3/3)
- EP300 (EP300 lysine acetyltransferase): Rubinstein-Taybi syndrome due to EP300 haploinsufficiency (OMIM:613684, 4/7); Rubinstein-Taybi syndrome due to CREBBP mutations (OMIM:180849, 10/10)
- EPB41L1: intellectual disability, autosomal dominant 11 (OMIM:614257, 11/11)
- EPG5: Vici syndrome (ORPHA:1493, very frequent); Vici syndrome (OMIM:242840, 27/27)
- EPRS1 (glutamyl-prolyl-tRNA synthetase 1): leukodystrophy, hypomyelinating, 15 (OMIM:617951)
- ERCC1 (ERCC excision repair 1, endonuclease non-catalytic subunit): cerebrooculofacioskeletal syndrome 4 (OMIM:610758, 1/1)
- ERCC2: Trichothiodystrophy (ORPHA:33364, occasional); cerebrooculofacioskeletal syndrome 2 (OMIM:610756, 1/1); Xeroderma pigmentosum-Cockayne syndrome complex (ORPHA:220295, frequent)
- ERCC3: Trichothiodystrophy (ORPHA:33364, occasional); Xeroderma pigmentosum-Cockayne syndrome complex (ORPHA:220295, frequent)
- ERCC4 (ERCC excision repair 4, endonuclease catalytic subunit): Fanconi anemia (ORPHA:84, frequent); Xeroderma pigmentosum-Cockayne syndrome complex (ORPHA:220295, frequent)
- ERCC5: cerebrooculofacioskeletal syndrome 3 (OMIM:616570); Xeroderma pigmentosum-Cockayne syndrome complex (ORPHA:220295, frequent); xeroderma pigmentosum group G (OMIM:278780, 1/3)
- ERCC6: cerebrooculofacioskeletal syndrome 1 (OMIM:214150, 3/3); De Sanctis-Cacchione syndrome (OMIM:278800, 2/2)
- ERCC8: Cockayne syndrome type 1 (OMIM:216400, 7/7)
- ERF: Chitayat syndrome (OMIM:617180, 1/1)
- ERI1: Hoxha-Aliu syndrome (OMIM:620662, 3/3)
- ERLIN1: Juvenile amyotrophic lateral sclerosis (ORPHA:300605, occasional)
- ERLIN2: Autosomal spastic paraplegia type 18 (ORPHA:209951, very frequent)
- ERMARD: 6q terminal deletion syndrome (ORPHA:75857, very frequent)
- ESCO2: Roberts syndrome (ORPHA:3103, frequent)
- ETHE1: ethylmalonic encephalopathy (OMIM:602473, 6/6)
- EXOC7: neurodevelopmental disorder with seizures and brain atrophy (OMIM:619072, 6/6)
- EXOSC1: pontocerebellar hypoplasia, type 1F (OMIM:619304, 1/1)
- EXOSC2: retinitis pigmentosa-hearing loss-premature aging-short stature-facial dysmorphism syndrome (OMIM:617763, 1/3)
- EXOSC3: pontocerebellar hypoplasia type 1B (OMIM:614678); Pontocerebellar hypoplasia type 1 (ORPHA:2254, very frequent)
- EXOSC5: cerebellar ataxia, brain abnormalities, and cardiac conduction defects (OMIM:619576, 5/5)
- EXOSC8: pontocerebellar hypoplasia, type 1C (OMIM:616081, 11/11); Pontocerebellar hypoplasia type 1 (ORPHA:2254, very frequent)
- EXOSC9 (exosome component 9): pontocerebellar hypoplasia, type 1D (OMIM:618065, 1/1); Pontocerebellar hypoplasia type 1 (ORPHA:2254, very frequent)
- EXT2: Potocki-Shaffer syndrome (ORPHA:52022, very frequent); Seizures-scoliosis-macrocephaly syndrome (ORPHA:466926, very frequent); seizures-scoliosis-macrocephaly syndrome (OMIM:616682, 4/4)
- EXTL3: immunoskeletal dysplasia with neurodevelopmental abnormalities (OMIM:617425, 6/6); Skeletal dysplasia-T-cell immunodeficiency-developmental delay syndrome (ORPHA:508533, very frequent)
- EZH2: Weaver syndrome (OMIM:277590); Weaver syndrome (ORPHA:3447, very frequent)
- FAAP100: Fanconi anemia (ORPHA:84, frequent)
- FAM111A: osteocraniostenosis (OMIM:602361, 1/1)
- FAM149B1: Joubert syndrome 36 (OMIM:618763, 4/4); Orofaciodigital syndrome type 6 (ORPHA:2754, frequent)
- FAM177A1 (family with sequence similarity 177 member A1): neurodevelopmental disorder with white matter abnormalities and gait disturbance (OMIM:621152, 9/9)
- FAM20C: lethal osteosclerotic bone dysplasia (OMIM:259775)
- FANCA: Fanconi anemia (ORPHA:84, frequent)
- FANCB: Fanconi anemia (ORPHA:84, frequent)
- FANCC: Fanconi anemia (ORPHA:84, frequent)
- FANCD2: Fanconi anemia (ORPHA:84, frequent)
- FANCE (FA complementation group E): Fanconi anemia (ORPHA:84, frequent); Fanconi anemia complementation group E (OMIM:600901, 20/20)
- FANCF: Fanconi anemia (ORPHA:84, frequent)
- FANCG (FA complementation group G): Fanconi anemia (ORPHA:84, frequent)
- FANCI: Fanconi anemia (ORPHA:84, frequent); Fanconi anemia complementation group I (OMIM:609053, 2/2)
- FANCL (FA complementation group L): Fanconi anemia (ORPHA:84, frequent); Fanconi anemia complementation group L (OMIM:614083, 1/1)
- FANCM: Fanconi anemia (ORPHA:84, frequent)
- FAR1: fatty acyl-CoA reductase 1 deficiency (OMIM:616154, 3/3); Fatty acyl-CoA reductase 1 deficiency (ORPHA:438178, frequent)
- FARS2: Autosomal recessive spastic paraplegia type 77 (ORPHA:466722, frequent)
- FARSA: Rajab interstitial lung disease with brain calcifications 2 (OMIM:619013, 1/1)
- FARSB: Rajab interstitial lung disease with brain calcifications 1 (OMIM:613658, 1/1)
- FASTKD2: mitochondrial complex IV deficiency, nuclear type 1 (OMIM:220110); combined oxidative phosphorylation deficiency 44 (OMIM:618855, 2/3)
- FASTKD5: (OMIM:621431, 1/1)
- FAT4: van Maldergem syndrome 2 (OMIM:615546, 1/1); Cerebrofacioarticular syndrome (ORPHA:314679, very frequent)
- FBLN5: Autosomal dominant cutis laxa (ORPHA:90348, occasional)
- FBXL3: intellectual disability, short stature, facial anomalies, and joint dislocations (OMIM:606220, 8/8)
- FBXL4: mitochondrial DNA depletion syndrome 13 (OMIM:615471, 58/59)
- FBXO11: intellectual developmental disorder with dysmorphic facies and behavioral abnormalities (OMIM:618089, 20/20)
- FBXO28: Non-specific early-onset epileptic encephalopathy (ORPHA:442835, frequent); developmental and epileptic encephalopathy 100 (OMIM:619777, 10/10)
- FBXW7: developmental delay, hypotonia, and impaired language (OMIM:620012, 30/35)
- FCSK: congenital disorder of glycosylation with defective fucosylation 2 (OMIM:618324, 2/2)
- FDXR: Optic atrophy-ataxia-peripheral neuropathy-global developmental delay syndrome (ORPHA:543470, very frequent); multiple mitochondrial dysfunctions syndrome 9B (OMIM:620887, 20/21)
- FEM1B: neurodevelopmental disorder with behavioral, ear, and skeletal abnormalities (OMIM:621263, 5/5)
- FERRY3: intellectual developmental disorder, autosomal recessive 66 (OMIM:618221, 1/1)
- FGD1: Aarskog-Scott syndrome, X-linked (OMIM:305400, 5/13)
- FGF10: Lacrimoauriculodentodigital syndrome (ORPHA:2363, very rare)
- FGF12: Non-specific early-onset epileptic encephalopathy (ORPHA:442835, frequent)
- FGFR1: Septo-optic dysplasia spectrum (ORPHA:3157, occasional); Encephalocraniocutaneous lipomatosis (ORPHA:2396, very frequent); encephalocraniocutaneous lipomatosis (OMIM:613001, 1/5); 1 more
- FGFR2: Beare-Stevenson cutis gyrata syndrome (OMIM:123790, 1/1); Pfeiffer syndrome type 2 (ORPHA:93259, frequent); Lacrimoauriculodentodigital syndrome (ORPHA:2363, very rare)
- FGFR3: Muenke syndrome (ORPHA:53271, occasional); Lacrimoauriculodentodigital syndrome (ORPHA:2363, very rare); severe achondroplasia-developmental delay-acanthosis nigricans syndrome (OMIM:616482, 3/3); 3 more
- FGFRL1: Wolf-Hirschhorn syndrome (OMIM:194190, very frequent)
- FH: Fumaric aciduria (ORPHA:24, frequent); fumaric aciduria (OMIM:606812)
- FIBP: tall stature-intellectual disability-renal anomalies syndrome (OMIM:617107, 1/1); Tall stature-intellectual disability-renal anomalies syndrome (ORPHA:500095, frequent)
- FIG4: Yunis-Varon syndrome (OMIM:216340, 1/1); Yunis-Varon syndrome (ORPHA:3472, frequent); Bilateral parasagittal parieto-occipital polymicrogyria (ORPHA:208441, frequent)
- FILIP1: neuromuscular disorder, congenital, with dysmorphic facies (OMIM:620775, 7/10)
- FITM2: Siddiqi syndrome (OMIM:618635, 5/5)
- FKRP: Congenital muscular dystrophy with intellectual disability (ORPHA:370968, frequent); Congenital muscular dystrophy with cerebellar involvement (ORPHA:370959, frequent); muscular dystrophy-dystroglycanopathy (congenital with brain and eye anomalies), type A1 (OMIM:236670, 1/1); 1 more
- FKTN: Congenital muscular dystrophy, Fukuyama type (ORPHA:272, very frequent); muscular dystrophy-dystroglycanopathy (congenital with brain and eye anomalies), type A1 (OMIM:236670, 1/1); Walker-Warburg syndrome (ORPHA:899, very frequent)
- FLCN: Potocki-Lupski syndrome (OMIM:610883)
- FLI1: Jacobsen syndrome (ORPHA:2308, very frequent)
- FLNA: Otopalatodigital syndrome type 2 (ORPHA:90652, frequent)
- FLNB: Atelosteogenesis type III (ORPHA:56305, occasional)
- FLVCR2: proliferative vasculopathy and hydranencephaly-hydrocephaly syndrome (OMIM:225790)
- FMN2: intellectual developmental disorder, autosomal recessive 47 (OMIM:616193, 5/5)
- FMR1 (fragile X messenger ribonucleoprotein 1): Xq27.3q28 duplication syndrome (ORPHA:261483, very frequent)
- FNIP1 (folliculin interacting protein 1): immunodeficiency 93 and hypertrophic cardiomyopathy (OMIM:619705, 1/3)
- FOSL2: aplasia cutis-enamel dysplasia syndrome (OMIM:620789, 7/9)
- FOXE1: Bamforth-Lazarus syndrome (OMIM:241850, 2/4); Athyreosis (ORPHA:95713, frequent)
- FOXF1: alveolar capillary dysplasia with misalignment of pulmonary veins (OMIM:265380, 1/14)
